Organism: Homo sapiens
Source: ChEA3 tissue library, all tissues
Content: genes co-expressed with the factor in samples of this tissue

Co-expressed genes (300):
PFKL, DPP7, ZDHHC1, SH3BP5L, MAP3K11, AC003989.4, EMID1, LEMD2, FAM89B, MAF1, MAP1S, C11orf68, LKAAEAR1, AP5Z1, PDF, OR2B11, RALY, IRF5, ISOC2, OGFR, NDOR1, HDAC10, NR1H2, DVL2, LGALS9,
RAB35, CIAO3, BRAT1, TELO2, ARHGAP4, MCRIP2, SLC71A3P, ABCD1, FLOT2, GRK6, CLASRP, NDUFV1, STXBP2, AVP, MAPKAPK2, EGFL7, ANAPC2, ZNF865, DOT1L, MOGS, DGCR2, GNB2, GPAA1, VAC14, ST6GALNAC4,
ACADVL, PPP6R1, TRABD, SLC39A3, AKAP8L, TYMP, UNC93B1, NAPRT, STK40, GRINA, MAN2B1, LRRC14, PNRC1, EHBP1L1, DUS1L, DCAF15, TYK2, REXO1, CPTP, UCN, CSNK1D, MED16, ORAI1, RAD23A, SLC38A10,
RECQL4, ZBED1, TFEB, FLYWCH1, TNIP1, TRMT2A, TNFRSF14, AMDHD2, NAPA, B3GALT4, ZNF276, NUCB1, SBNO2, USF2, RPS6KA1, MOB2, TSR3, TRAPPC14, PNPLA6, CYBA, FASTK, FHOD1, CSK, CTU2, CYBC1,
FERMT3, TALDO1, AC018755.16, ZNF362, RILP, TMEM259, CLCN7, GRN, FBXW5, CREG1, TBC1D2, NFKB2, CAPN1, HSF1, MGAT1, MED25, RNF40, SF3A2, TRMT1, DOK1, HLA-DRB1, WDR24, AP1B1, MYO9B, XAB2,
ARHGEF18, PARP10, TMEM129, DOK3, NOP53, EHD1, SNAI3, SHKBP1, GAK, PAQR4, MKNK2, ARL6IP4, BAX, WDTC1, SYNGR2, FZR1, STK11, SKIC2, GPX1, BCL3, PPP1R35, UPF1, ZC3H3, GRAMD1A, TWF2,
ESRRA, CPSF1, RELB, SLC75A1, ZFTRAF1, UBALD2, NFKBIE, RNF167, FAAP100, VASP, PPP1R18, KIAA2013, GGA3, CALHM6, HLA-DQB1, DNM2, RAVER1, FAM117A, REPIN1, ELL, TICAM1, RHOG, TAF6L, WDR81, STAT5A,
LRFN4, ARHGEF2, PLEKHM2, TGFB1, GMPR, SH3BP1, GRK2, LMF2, CNOT3, ZNF646, ZBTB45, CMTR1, RAB40C, PI4KB, ARFGAP2, SF3B4, PGLS, RNH1, PYCR2, PHRF1, MOV10, RPUSD1, AP5B1, RTEL1-TNFRSF6B, ZNF787,
MYO1G, AAAS, GRAP, IDH2, TAS1R3, ARPC1B, APH1A, INO80E, RPL8, CDC37, RABL6, RAB5C, UNC13D, ZGPAT, ZNF316, NPRL3, ADPGK, C8orf82, SPI1, HCFC1R1, TMEM115, BORCS6, GLI4, PYGO2, TCIRG1,
VPS9D1, OSCAR, FCGRT, ZNF710, ZYX, SDF4, SLC33A2, ZNF213, DENND4B, GMIP, NFE2, HLA-A, CRTC2, CTDSP1, MFSD12, ABCA7, ARAP1, ZNF580, TIGD5, CCAR2, EFHD2, DRAP1, SRC, BAG6, USP19,
NELFB, PIM3, TAP1, CHTF8, ZDHHC12, EML3, DIPK1B, NUP210, SAFB, UBAC1, JMJD8, ADAM8, SLC15A3, ANXA11, GAA, LONP1, SELENOO, PIM1, MSLNL, GPSM3, CTSZ, IMPDH1, CCND3, OAZ1, DNASE1L2,
DHX34, RAPGEF1, ARFRP1, CDC34, HDAC5, STAT6, WASH6P, VPS4A, NINJ1, GNAI2, EGLN2, HGS, NCF1, RNASET2, OGDH, DBNL, KLF16, VPS37C, CORO7, CHMP1A, HMG20B, SCAND1, TNFRSF1B, CNPY3, PKN1

Transcription factor: ZNF672 (zinc finger protein 672)
